Organism: Mus musculus
Source: miEAA, miRWalk GO mature

microRNAs (1):
mmu-miR-140-5p

microRNA set: GO0007004 telomere maintenance via telomerase
